MP_INCREASED_ADRENOCORTICOTROPIN_LEVEL
Mus musculus, MSigDB 2026.2.Mm, Mammalian Phenotype Ontology

increased concentration of adrenocorticotropic hormone

Exact source: MP:0005129

Members (21):
Cyp11a1, Mrap, Tlr2, Nr3c1, Mc2r, Sstr2, Serpina6, Cort, Drd2, Lep, Armc5, Ucn2, Cnr1, Star, Agtr2, Cyp11b1, Scg5, Ntrk2, Acd, Anxa1, Grid2
